multicellular organismal-level iron ion homeostasis
Mus musculus, Gene Ontology annotations

A chemical homeostatic process involved in the maintenance of a steady state level of iron within extracellular body fluids, such as blood, xylem or phloem, of a multicellular organism. This is distinct from maintenance of cellular homeostasis, which occurs within a cell.

Identifier: GO:0060586
Synonyms: multicellular organismal iron ion homeostasis
Parent terms: is a monoatomic cation homeostasis; is a inorganic ion homeostasis; is a multicellular organismal-level chemical homeostasis
Aspect: biological process
Evidence codes: IBA biological aspect of ancestor; IDA direct assay; IEA electronic annotation; IGI genetic interaction; IMP mutant phenotype; ISO sequence orthology; ISS sequence or structural similarity

Genes annotated directly (35):
- Hyal2 (hyaluronoglucosaminidase 2): acts upstream of or within, IMP PMID:18772348
- Neo1 (neogenin): acts upstream of or within, ISO
- Eif2ak1 (eukaryotic translation initiation factor 2 alpha kinase 1): acts upstream of or within, IMP (occurs in spleen) PMID:17932563; IMP (occurs in serum) PMID:17932563
- Btbd9 (BTB domain containing 9): acts upstream of or within, IMP PMID:22678064
- Hfe (homeostatic iron regulator): acts upstream of or within, IMP PMID:10077651; IMP (occurs in liver) PMID:15131800; IMP PMID:15914561; IMP PMID:21059897; 1 more | involved in, IEA; ISO
- Mir122 (microRNA 122): acts upstream of or within, IGI with Mir122 PMID:21364282
- Hamp2 (hepcidin antimicrobial peptide 2): involved in, IBA; ISO
- Picalm (phosphatidylinositol binding clathrin assembly protein): involved in, ISS; ISO
- Hmox1 (heme oxygenase 1): involved in, IEA; ISO
- Epas1 (endothelial PAS domain protein 1): acts upstream of or within, IGI with Epas1 PMID:22128145
- Mir17 (microRNA 17): acts upstream of or within, IDA PMID:21364282
- Slc40a1 (solute carrier family 40 (iron-regulated transporter), member 1): acts upstream of or within, IMP PMID:15342464; IMP PMID:19596281 | involved in, IMP PMID:15084469
- Heph (hephaestin): involved in, IMP PMID:9988272
- Trf (transferrin): involved in, IEA; ISO
- Ank1 (ankyrin 1, erythroid): acts upstream of or within, IMP PMID:23390527
- Htt (huntingtin): acts upstream of or within, IMP PMID:11092755
- Rhd (Rh blood group, D antigen): acts upstream of or within, IMP PMID:19807729
- Fech (ferrochelatase): acts upstream of or within, IMP PMID:17003376
- Sod2 (superoxide dismutase 2, mitochondrial): acts upstream of or within, IMP PMID:15205258
- Bmp6 (bone morphogenetic protein 6): involved in, IMP PMID:19252488; ISS; IEA; ISO
- Cybrd1 (cytochrome b reductase 1): involved in, ISS; IEA; ISO
- Tfr2 (transferrin receptor 2): acts upstream of or within, IMP PMID:22960056 | involved in, IEA; ISO
- Tmprss6 (transmembrane serine protease 6): acts upstream of or within, IMP PMID:19751239 | involved in, IEA; ISO
- Hjv (hemojuvelin BMP co-receptor): acts upstream of or within, IMP PMID:16075058; IMP PMID:19751239; IMP PMID:22960056; IMP PMID:24409331; 1 more
- Rhag (Rh associated glycoprotein): acts upstream of or within, IMP PMID:19807729
- Fbxl5 (F-box and leucine-rich repeat protein 5): acts upstream of or within, IGI with Ireb2 PMID:21907140; IMP (occurs in liver) PMID:21907140
- Hephl1 (hephaestin-like 1): acts upstream of or within, ISO PMID:20685892
- B2m (beta-2 microglobulin): acts upstream of or within, IMP PMID:11113132
- Tfrc (transferrin receptor): involved in, IEA; ISO
- Slc11a1 (solute carrier family 11 (proton-coupled divalent metal ion transporters), member 1): acts upstream of or within, IMP PMID:19321419; IMP PMID:9824471
- Slc11a2 (solute carrier family 11 (proton-coupled divalent metal ion transporters), member 2): acts upstream of or within, IMP PMID:18076961; IMP PMID:5070129 | involved in, IEA; ISO
- Epb42 (erythrocyte membrane protein band 4.2): acts upstream of or within, IMP PMID:10359562
- Hamp (hepcidin antimicrobial peptide): acts upstream of or within, IMP PMID:16574947; IDA PMID:20113314; IMP PMID:20530874; IMP PMID:20811044; 5 more | involved in, IBA; ISO
- Naglu (alpha-N-acetylglucosaminidase (Sanfilippo disease IIIB)): acts upstream of or within, IMP PMID:29624734
- Ireb2 (iron responsive element binding protein 2): acts upstream of or within, IGI with Fbxl5 PMID:21907140
